Gene list: GOBP_NERVE_DEVELOPMENT
Species: Homo sapiens
Database: MSigDB 2026.2.Hs, GO biological process
Description: nerve development
Exact source: GO:0021675

Members (59):
PHOX2A SALL1 EDNRA GABRB2 SEMA3A NPR2 NGF SULF2 CTNNB1 PRKCG NPTX1 HOXA1 NTRK1 SEMA3F PLXNA4 TFAP2A SIX4 SIX1 LPAR1 ERBB3 EGR2 NEUROG1 TIFAB ATOH7 NRP2
NRP1 FBXO45 ACKR3 PLXNA3 SULF1 DAG1 SLC24A4 PLXNA1 PAX2 ISL1 ATP8B1 PHOX2B MAFB CHD7 KCNC1 POU4F1 BDNF TMEM126A VCAM1 NTF3 GABRB3 EDN1 NKX2-2 ECE1 DCANP1
ITGA4 CHRNB2 GABRA5 CNGB1 KCNC2 NTF4 TBX1 KCNA2 DICER1
